Organism: Candida albicans SC5314
Source: Gene Ontology annotations
Aspect: biological process
Evidence codes: IBA biological aspect of ancestor; IMP mutant phenotype

Genes annotated directly (4):
- CAALFM_C111620WA (uncharacterized protein): involved in, IBA
- CAALFM_C404180CA (uncharacterized protein): involved in, IBA
- CAALFM_CR03540WA (uncharacterized protein): involved in, IBA
- ICE2: acts upstream of or within, IMP PMID:38276033

Further genes annotated to more specific terms (4):
ARE2, CDS1, LRO1, VIP1

GO term: lipid droplet organization
A process that is carried out at the cellular level which results in the assembly, arrangement of constituent parts, or disassembly of a lipid particle.
Identifier: GO:0034389
Synonyms: adiposome organization; lipid body organization; lipid particle organisation; lipid particle organization
Parent terms: is a organelle organization
Child terms with annotated genes: lipid droplet formation (3); lipid droplet disassembly (1)
